Curated Gene Ontology annotations of one organism
Evidence codes: IDA direct assay

tRNA-specific ribonuclease activity (molecular function, GO:0004549)
- wapA (tRNA3(Ser)-specific nuclease WapA): enables, IDA PMID:23572593

Organism: Bacillus spizizenii TU-B-10
